Set: PMC7442051 F2
Species: Homo sapiens
Database: Enrichr library PFOCR Pathways 2023
Study: PMC7442051
Set type: genes read from a pathway figure of a published paper
Resource: https://pfocr.wikipathways.org/

Genes (9):
ATG10, ATG12, ATG13, ATG14, ATG3, ATG5, ATG7, BNIP1, EGR1
